oviduct
Drosophila melanogaster, Alliance of Genome Resources curated wild-type expression

Duct of the female reproductive tract that connects the ovaries to the uterus (Hildreth, 1965; McQueen et al., 2022). The oviduct consists of two lateral oviducts (each connected to an ovary) and one common oviduct, to which the lateral oviducts connect, and which itself connects to the uterus (Hildreth, 1965; McQueen et al., 2022).

Identifier: FBbt:00004911
Synonyms: female internal reproductive tract; female upper reproductive tract
Parent terms: is a epithelial tube; is a female-specific anatomical entity; part of adult; part of female reproductive system
Child terms with annotated genes: lateral oviduct (8); common oviduct (10)

Genes expressed here (22):
- abd-A (abdominal A): (pharate adult stage, in situ reporter) PMID:16319117
- Acp26Aa (Accessory gland protein 26Aa): (adult stage, western) PMID:15979005
- Acp36DE (Accessory gland protein 36DE): (adult stage, western) PMID:15979005
- Acp62F (Accessory gland protein 62F): (adult stage, western) PMID:15979005
- CG11598 (uncharacterized protein): (adult stage, western) PMID:15979005
- CG17575 (uncharacterized protein): (adult stage, western) PMID:15979005
- Ddc (Dopa decarboxylase): (adult stage, immunohistochemistry) PMID:3297852
- Fur1 (Furin 1): (adult stage, RNA in situ) PMID:1545235
- hts (hu li tai shao): (adult stage, in situ reporter) PMID:19249272
- lectin-46Ca (lectin-46Ca): (adult stage, western) PMID:15979005
- msopa (male-specific opa containing gene): (adult stage, western) PMID:15979005
- Oamb (Octopamine receptor in mushroom bodies): (adult stage, RNA in situ) PMID:14623240; (adult stage, in situ reporter) PMID:14623240
- Octbeta2R (Octopamine beta2 receptor): (adult stage, in situ reporter) PMID:25743690; (adult stage, in situ reporter) PMID:25353988; 1 more
- Octbeta3R (Octopamine beta3 receptor): (adult stage, RT-PCR) PMID:25353988
- ppk (pickpocket): (adult stage, in situ reporter) PMID:19249272
- Prip (prip): (adult stage, RNA in situ) PMID:15056610
- Semp1 (Seminal metalloprotease-1): (adult stage, western) PMID:15979005
- Spn28F (Serpin 28F): (adult stage, western) PMID:15979005
- Spn38F (Serpin 38F): (adult stage, western) PMID:15979005
- subdued (subdued): (adult stage, in situ reporter) PMID:25505177
- Tbh (Tyramine beta hydroxylase): (adult stage, immunohistochemistry) PMID:14623230
- yin (yin): (adult stage, northern) PMID:9730971; (adult stage, western) PMID:9730971

Further genes annotated to more specific terms (10):
bt, dsx, fru, Hsp60C, Ilk, Mef2, sls, SPR, Zasp52, Zasp66
